ATP-dependent diacylglycerol kinase activity
Xenopus tropicalis, Gene Ontology annotations

Catalysis of the reaction: a 1,2-diacyl-sn-glycerol + ATP = a 1,2-diacyl-sn-glycero-3-phosphate + ADP + H+.

Identifier: GO:0004143
Synonyms: diacylglycerol kinase activity (ATP)
Parent terms: is a lipid kinase activity; is a phosphotransferase activity, alcohol group as acceptor
Aspect: molecular function
Evidence codes: IBA biological aspect of ancestor; IEA electronic annotation

Genes annotated directly: enables, IEA; IBA (10):
agk, dgka, dgkb, dgkd, dgke, dgkh, dgki, dgkk, dgkq, dgkz
